NKX2-4 (NK2 homeobox 4)
Homo sapiens, ChEA3 tissue library, liver

Content: genes co-expressed with the factor in samples of this tissue

Co-expressed genes (300):
AC090625.1, ADAM20P2, OR6C3, ZNF736P10Y, RP11-472G23.3, WI2-88277B6.1, AC140725.8, CST12P, TUBB4BP1, RP11-107C16.2, OR51B8P, VN1R9P, RP11-244K5.7, AC009238.6, CYP46A4P, CEACAMP6, RP11-1037D22.1, RP11-305F5.2, EIF4A1P3, RP11-479A21.1, TPTE2P3, CHCHD3P3, UQCRBP3, STMN1P2, HMGB3P8,
OR51AB1P, RP4-777G9.1, RP11-215G15.4, OR51B2, AC034198.7, RP11-735A19.2, UNCX, AC093106.4, AC016717.1, PARP1P2, HOXA10-HOXA9, RP11-341G5.2, RP11-10F11.4, RHOT1P3, RPSAP65, RPL23AP31, RP6-24A23.6, EIF1P4, SP9, PPP1R11P2, RP11-274E6.1, IRX4, HMX3, CTC-295J13.3, RP1-258N20.3,
CSE1L, RP11-429A20.2, CCDC92B, SPMAP2, RPL12P49, SPDL1, CEP55, TRIM53AP, SPINK5, RP11-269G24.8, OR2Z1, RP11-33E24.3, RPL34P1, SET, IRS4, HOXA11, NYAP2, TMPOP1, EN2, RP11-528A10.1, TNP2, RP11-622C24.1, SMC1A, CYCSP11, HUWE1,
CTD-2008P7.5, AC013429.4, CLPTM1L, OR51C1, AC002075.3, NEU2, HOXA10, SPINK13, IQGAP1, HOXC11, PIWIL3, AC007064.25, OR51M1, RP11-535N6.2, OR7E122P, TBX1, AC138647.1, RRM1, RPL7P35, RP11-9M16.3, HOXD10, ULBP1, OR51B4, PRC1, OR51B5,
RP11-758G22.1, CCT5, FBN2, RP11-373E16.1, XXBAC-B476C20.10, CHML, DNM1P17, EEF1A2, TRIM49D1, BEGAIN, RP11-404K5.2, MYO10, C2orf78, RPL23AP44, SMC3, TEX36, E2F7, NUP160, TRIP13, SPRR2B, EGFR, CH17-38B12.4, SSRP1, RP11-815J4.5, CTD-2228K2.2,
RP11-216L13.21, NCR3LG1, AC090505.5, HOXD11, NPM1, TBC1D28, GXYLT1P1, TNNI2, KIF20A, MATN3, HMGN2P34, CTNNAL1, HORMAD1, CKAP5, EPRS1, KLHL35, CCDC166, POLA1, RP11-597M17.2, RPS2P25, RPL6, STAR, GART, SMS, TARS1,
FTSJ1, QPCT, CTB-1I21.2, KRTAP6-1, ZNF114P1, HNRNPA1P38, ODAD2, ZWILCH, TRIM36, PASD1, ALPL, LBX1, DEPDC1, AP000705.6, ECT2, MCIDAS, CGB1, LIMA1, HNRNPU, LIPE, SCNN1G, IPO7, RPAP3, CST4, KIF23,
RP11-374I15.1, TIMM8BP1, FANCI, TRIM49D2, DRGX, EIF4EP4, HOXA9, NCAPG2, MANSC4, PAX3, ICE1, RP11-401N16.2, FSTL4, RIBC2, SMC4, GOLGA8UP, CYP4F29P, ANLN, HOXC8, AC004692.5, RP11-258C19.4, AHRR, OR51B3P, POLA2, TNPO1P3,
QSER1, OPTC, RP11-345I18.1, RBBP7, HNRNPR, TUBA1B, IPO9, FOLR1, HOXA5, AC027612.1, ARHGAP11A, POLD3, NPM1P9, PSMC1P3, GALNT1, AKAP12, BCOR, NCAPD2, OR6C69P, CCT8, RP11-481A20.4, CHD3, SBK3, CTD-2503O16.1, GAL,
KRT80, TOP2A, CBL, SCML2P1, CD109, PRR11, CENPF, POGLUT3, NPTX1, CYP11B1, RACGAP1, OR5B1P, MCM2, NOLC1, RAX, OR9I1, RPS2, BUB1B, RPL26P31, HOXD3, KCNJ18, HOXD8, KIF5B, NUAK1, MKI67,
TPX2, HOXC10, USP1, DUX4L28, PRKDC, HOXC9, RPL23AP78, PLPPR5, NDC80, BRCA1, ADAMTS18, SLFN11, HOXA7, CH17-296N19.1, PRKD3, STRIP2, PTPN14, PLEKHG4, DIAPH3, PALS1, SCRN1, KPNB1, SLC38A1, RFC5, RP11-451F20.1,
RPL12, XPO1, ZFR, RP11-420C9.1, RPS3AP41, TXLNG, CIP2A, TIMELESS, NKD2, TRPC3, NDC1, HOXA13, RFWD3, PCSK9, E2F6P1, MASTL, PBK, CIT, SLC7A5, TRIO, IQGAP3, NRIP3, RP11-564D11.3, SKA3, CHEK1
